microRNA set: SMIM19
Species: Homo sapiens
Database: miEAA, miRTarBase mature

microRNAs (26):
- hsa-miR-1247-3p
- hsa-miR-127-5p
- hsa-miR-3190-3p
- hsa-miR-3646
- hsa-miR-3662
- hsa-miR-3689d
- hsa-miR-3936
- hsa-miR-4468
- hsa-miR-455-3p
- hsa-miR-4635
- hsa-miR-4668-5p
- hsa-miR-4722-5p
- hsa-miR-4756-3p
- hsa-miR-4768-3p
- hsa-miR-4786-3p
- hsa-miR-495-5p
- hsa-miR-5186
- hsa-miR-550b-2-5p
- hsa-miR-6134
- hsa-miR-6499-3p
- hsa-miR-6516-5p
- hsa-miR-6771-3p
- hsa-miR-6783-5p
- hsa-miR-6799-5p
- hsa-miR-6851-5p
- hsa-miR-7843-3p
